Organism: Drosophila melanogaster
Source: Alliance of Genome Resources disease annotations
Evidence codes: IEA electronic annotation

Associated genes (2):
- RyR (Ryanodine receptor): implicated via orthology, IEA based on RYR1 (Hsa); IEA based on Ryr1 (Mmu), unc-68 (Cel)
- Ca-alpha1D (Ca[2+]-channel protein alpha[[1]] subunit D): implicated via orthology, IEA based on CACNA1S (Hsa)

Further genes annotated to more specific terms (5):
Mhc Tm2 Tm1 Stacl nAChRbeta1

Disease: malignant hyperthermia
A muscle tissue disease that is characterized by a drastic and uncontrolled increase in skeletal muscle oxidative metabolism, which overwhelms the body's capacity to supply oxygen, remove carbon dioxide, and regulate body temperature and that has material basis in heterozygous mutation in the ryanodine receptor gene (RYR1) on chromosome 19q13. Manifestations of malignant hyperthermia (MH) are precipitated by certain volatile anesthetics (i.e., halothane, isoflurane, sevoflurane, desflurane, enflurane), either alone or in conjunction with a depolarizing muscle relaxant (specifically, succinylcholine).
Identifier: DOID:8545
Synonyms: anesthesia hyperthermia; anesthesia related hyperthermia; anesthesia related hyperthermias; malignant hyperpyrexia; malignant hyperpyrexia due to anesthesia; malignant hyperpyrexias
Parent terms: is a autosomal dominant disease; is a muscle tissue disease; is a Postoperative Complications; is a Hyperthermia; is a Intraoperative Complications
Child terms with annotated genes: congenital myopathy 13 (1); contractures, pterygia, and spondylocarpotarsal fusion syndrome (4); King Denborough syndrome (1)
